Gene list: microtubule depolymerization (GO:0007019)
Species: Caenorhabditis elegans
Database: WormEnrichr library GO Biological Process AutoRIF
Set type: genes linked to the term through PubMed papers that mention both

Genes (22):
- air-1 (Aurora kinase)
- cebp-1 (CCAAT/enhancer-binding protein homolog 1)
- dlk-1 (Mitogen-activated protein kinase kinase kinase dlk-1)
- goa-1 (Guanine nucleotide-binding protein G(o) subunit alpha)
- gpa-16 (Guanine nucleotide-binding protein alpha-16 subunit)
- gpr-1 (G-protein regulator 1)
- gpr-2 (G-protein regulator 2)
- klp-7 (Kinesin-like protein)
- mec-12 (Detyrosinated tubulin alpha-3 chain)
- mec-7 (Tubulin beta-1 chain)
- mkk-4 (MAP kinase kinase mkk-4)
- nsy-1 (Mitogen-activated protein kinase kinase kinase nsy-1;mitogen-activated protein kinase kinase kinase)
- pmk-3 (Mitogen-activated protein kinase pmk-3;mitogen-activated protein kinase)
- spd-2 (Spindle-defective protein 2)
- spd-5 (Spindle-defective protein 5)
- tac-1 (Transforming acid coiled-coil-containing protein 1)
- tir-1 (ADP-ribosyl cyclase/cyclic ADP-ribose hydrolase;NAD(+) hydrolase tir-1;Sterile alpha and TIR motif-containing protein 1)
- tpxl-1 (TPX2 domain-containing protein)
- unc-43 (Calcium/calmodulin-dependent protein kinase II association-domain domain-containing protein;Calcium/calmodulin-dependent protein kinase type II)
- zyg-12 (Zygote defective protein 12)
- zyg-8 (Serine/threonine-protein kinase zyg-8)
- zyg-9 (Zygote defective protein 9)
